# NKX6-2 (NK6 homeobox 2)

Organism: Homo sapiens
Source: ChEA3 tissue library, brain
Content: genes co-expressed with the factor in samples of this tissue

Co-expressed genes (300):
HAPLN2, GPIHBP1, PRR18, GJC2, CARNS1, CDK18, TMEM235, FA2H, LHPP, LMTK1, PAQR6, MYRF, SOX10, TMEM151A, CNP, BIN1, DBNDD2, MOG, CMTM5, MAG, ABCA2, BOK, CERCAM, PTGDS, PLXNB3,
QDPR, SEMA3B, SEPTIN4, PLEKHB1, TTYH2, SUN2, APOD, LGI3, MAL, APLP1, TP53INP2, CLDN11, TF, TMEM278, GPRC5B, EFHD1, NDRG1, SLC5A11, KIF1C, CRYAB, HSPA2, CAPN3, MAP6D1, CNDP1, ROGDI,
KIAA0930, TSC22D4, DAAM2, TMEM63A, PLEKHH1, RAPGEF3, DNAJB2, HDAC11, HHATL, RNASE1, IGSF8, RGCC, SIRT2, ARRDC2, BCAS1, MBP, VWA1, CHADL, CSRP1, ITPK1, FOXO4, PADI2, MOBP, ADAP1, TPRN,
PEBP1, SPNS2, PPP1R14A, ARHGAP23, YPEL3, ARHGEF37, SHISA4, PLAAT3, OPALIN, FGF1, COL9A2, GPR37, RTKN, PCSK1N, ASPHD1, MAPK8IP1, SH3GLB2, ZCCHC24, CDC42EP1, PDIA2, TUBB4A, GLDN, DPP7, NPDC1, HIP1R,
TMCC2, TPPP, MAP1LC3A, WBP2, ADORA1, GJB1, ERMN, DYSF, GSN, TNS2, SRCIN1, FBXO2, IZUMO4, LPAR1, NHERF2, FXYD1, PI16, ZNF358, INF2, TNFSF12, KLK6, NDRG2, MT-ND1, PLEKHG3, CEND1,
RNF220, CNTN2, FAM107A, SELENOW, RNF208, ABTB1, SLC22A17, ATP6V0C, SELENOP, MYO15B, PHLDB1, CYP27A1, HR, SNORC, SEPTIN8, HID1, TMEM144, CLDND1, AJM1, ABHD17A, S100B, CPLX1, MT-ND3, SNCB, S100A1,
CTSF, ABHD8, KCNJ10, RHBDL1, PRRT1, IPO13, RGS11, TMC6, AGT, EEIG1, HCN2, NACAD, PAQR4, GUK1, MT3, APBB1, ZBTB47, COBL, TMEM59L, RHOB, S1PR5, SEC14L5, LRRC4B, FAAH, LCNL1,
CALY, GNG7, SOX8, GDF1, ITPKB, GPR37L1, FKBP8, CERS1, ERBB3, ASPDH, SEMA4D, ATP6V0E2, EVI5L, ZBTB7A, AIFM3, INPP5A, CLCA4, TFEB, SYN1, PINK1, CTXN1, FAIM2, ABHD12, PDK4, HSPB8,
TNK2, TSPAN15, AGAP3, CD22, PREX1, ARHGDIG, SNTA1, CCDC85B, PLP1, MIR1199, SCN1B, VAMP2, FEZ1, ENPP2, MAPK8IP2, GAL3ST1, OLIG1, TBC1D17, LY6H, PRKAR1B, LGI4, TGFBR3L, NAPA, RAB11B, RBFOX3,
TOM1L2, GNAO1, ASPNAT, APLNR, TLE5, MAFK, CA11, CYP2J2, CAMK2B, MAN2A2, NR1D1, CADM4, RAB3A, ENHO, GAS2L1, MYH14, PALM, KLC2, PXK, USF2, KIFC2, MT-ND4L, SNRNP70, CARMIL2, RALGDS,
CD81, VWA5B2, EVI2A, CDIP1, SLC31A2, PICK1, SOX18, CST3, ROM1, VSTM2B, BTBD2, PCSK6, CENPB, RUNDC3A, NRGN, ALDOC, CLIP3, MTCH1, TOLLIP, SHTN1, KNDC1, RTL8C, NCDN, UBALD1, NOXA1,
DMTN, SLC48A1, RASD1, FBXO44, SIRPA, VSIR, SLCO1A2, KCNJ9, ADARB2, PACS2, PANX2, PLEKHM2, WHRN, MT1M, STMN3, SLC25A23, GIT1, DVL1, ACAP3, FAXDC2, NIPAL3, GRINA, CAMTA2, FBXL16, ADIRF
